GOBP_NEUROBLAST_MIGRATION
Mus musculus, MSigDB 2026.2.Mm, GO biological process

neuroblast migration

Exact source: GO:0097402

Members (7):
- Abcc8 (ATP-binding cassette, sub-family C member 8)
- Ankrd11 (ankyrin repeat domain 11)
- Mllt11 (myeloid/lymphoid or mixed-lineage leukemia; translocated to, 11)
- Nfix (nuclear factor I/X)
- Pds5a (PDS5 cohesin associated factor A)
- Pds5b (PDS5 cohesin associated factor B)
- Six3 (sine oculis-related homeobox 3)
